Organism: Mus musculus
Source: miEAA, miRTarBase mature

microRNAs (1):
- mmu-miR-124-3p

microRNA set: Tdh
